Organism: Candida dubliniensis CD36
Source: Gene Ontology annotations
Aspect: biological process
Evidence codes: IEA electronic annotation

Genes annotated directly (3):
- CD36_84840 (uncharacterized protein): acts upstream of or within, IEA
- CDC20 (ubiquitin-protein transferase activating protein): acts upstream of or within, IEA
- CDH1 (Cdh1p): acts upstream of or within, IEA

GO term: positive regulation of ubiquitin protein ligase activity
Any process that activates or increases the frequency, rate or extent of ubiquitin protein ligase activity.
Identifier: GO:1904668
Synonyms: positive regulation of protein ubiquitination activity; up regulation of protein ubiquitination activity; up regulation of ubiquitin ligase activity; up regulation of ubiquitin protein ligase activity; up-regulation of protein ubiquitination activity; up-regulation of ubiquitin ligase activity
Parent terms: is a positive regulation of ubiquitin-protein transferase activity; is a regulation of ubiquitin protein ligase activity
